Organism: Homo sapiens
Source: ChEA3 tissue library, adipose
Content: genes co-expressed with the factor in samples of this tissue

Co-expressed genes (300):
BBX, AFF4, NPAT, RALGAPB, MED17, CAMSAP2, SPICE1, GIGYF2, QSER1, SLF1, TEX10, ATP11C, NF1, AP3B1, JMY, SART3, KLHL28, TMEM67, RAB3GAP2, OTUD4, RAPGEF6, NEK1, FNDC3B, SBNO1, SEC23IP,
ANKIB1, PHF20L1, ZZZ3, TAF2, INTS8, RSF1, ZC3H12C, TP53BP2, ICE1, SEC24B, MINDY2, ZDBF2, MSH6, BRWD3, PAXIP1, CHD6, FNDC3A, IL1RAP, EXOC8, UBR5, SCLT1, GLG1, BRAF, XIAP, DDX10,
KDM5A, KDM4C, SENP1, FIP1L1, SOCS4, ZNF619, GCC2, RNMT, TPP2, TGS1, TRIP12, ZNF292, KDM1B, ZNF236, ARHGAP5, THRAP3, SMCR8, N4BP2, ZBTB38, DNAJC16, TUT7, BDP1, KIDINS220, BTBD7, CEP290,
ZBTB21, CLOCK, TUT4, ZNF250, SETX, OTULIN, XRN1, B3GALNT2, ATM, MED13, CHM, STAG1, USP9X, ZNF197, TP53BP1, VIRMA, VPS13A, NUP160, SPAG9, SLC16A4, TOGARAM1, TPR, ANKRD26, UGGT2, CDK13,
FANCM, PTPN14, SRPK2, ZFP82, SCAPER, TRPM7, SNIP1, PHACTR2, PAPOLG, SLC12A2, DIS3, RIF1, EIF4G3, DPY19L3, RBM12, EDEM1, PDS5A, PRDM5, PRKD3, SLC4A1AP, PLEKHA8, RNF111, PTBP3, CHML, ZNF623,
SLC26A2, CEP83, NCOA3, SMARCC1, ZC3H14, KIF3A, ATXN1, WASHC4, LIN54, EPG5, MTR, MAML2, TCP11L1, DIP2B, ZNF81, PPFIBP1, AP4E1, JAK1, ZBTB24, ANKRD27, ADAM17, ATG2B, IQGAP1, DDX6, FBXO38,
SLC30A4, ERCC6L2, ZBTB11, NCOA7, RLF, ANKRD17, CDC27, IGF1R, RANBP2, ABRAXAS1, BCLAF1, SPG11, IPMK, RLIM, HEATR1, ERC1, ZNF780B, ZNF451, GTF3C4, RBAK, CDK12, MDN1, PTK2, CSPP1, SYNRG,
CCNJ, TASOR, BAZ1B, TRAPPC10, CPLANE1, MCM9, LRP6, DHX36, CLASP2, ATAD2B, GNL3L, MED13L, BAZ1A, DSE, DNAJC13, LMBR1, HAUS6, SPAST, LTN1, PLEKHA5, DEPDC5, USP45, ZMYM4, PARN, AHI1,
ZNF621, UTP25, FUBP1, IFT81, ZNF852, CDK5RAP2, TRIP11, POLR3A, POGK, TOR1AIP1, ARFGEF1, TTF2, TCF12, RAB22A, BRD10, RSBN1, MAN2A1, PPIP5K2, TASOR2, SIN3A, MTAP, QTRT2, STAM2, CCDC171, SRFBP1,
GMPS, FKTN, MTDH, USP47, CEP350, PUM1, TMED8, HMGXB4, MKLN1, ALG11, CARD6, BOD1L1, ZBTB34, NUFIP2, SPTY2D1, PIBF1, LARP4B, CDC42BPA, ZNF486, KIAA0586, SKIL, INPP4A, NRDE2, CBLB, DZIP3,
CHD4, DDX46, SDCCAG8, PHF3, ZNF800, EMSY, MLH3, ABI2, SMC5, ZNF841, ZCCHC7, SH3RF1, NFYA, ZNF225, EVC2, TRAPPC11, AEBP2, PIGCP1, CHD1, TRIM44, REV3L, INVS, MIER1, MGAT5, KDM5B,
ZNF846, CPD, TTC21B, APPL1, ITCH, MED14, CBX5, ALS2, ZC3HAV1L, TRAF6, HDLBP, DNAJC24, USP34, UBE3A, NUCKS1, ARL5B, ZNF516, ZNF227, ATRX, PDS5B, SRGAP2C, BLTP3B, MAP3K2, WDR47, LEMD3

Transcription factor: PHF20 (PHD finger protein 20)
